Organism: Homo sapiens
Source: Enrichr library Rummagene transcription factors
Set type: gene sets mined from supplementary tables of open-access papers
Resource: https://rummagene.com/

Genes (100):
- ACTL6A (actin like 6A)
- AMIGO2 (adhesion molecule with Ig like domain 2)
- ARF6 (ARF GTPase 6)
- ARHGEF19 (Rho guanine nucleotide exchange factor 19)
- ARHGEF39 (Rho guanine nucleotide exchange factor 39)
- ART5 (ADP-ribosyltransferase 5)
- ASNS (asparagine synthetase (glutamine-hydrolyzing))
- ATP12A (ATPase H+/K+ transporting non-gastric alpha2 subunit)
- B2M (beta-2-microglobulin)
- BAMBI (BMP and activin membrane bound inhibitor)
- BMPR1A (bone morphogenetic protein receptor type 1A)
- CA12 (carbonic anhydrase 12)
- CD1D (CD1d molecule)
- CDX2 (caudal type homeobox 2)
- CENPA (centromere protein A)
- CENPE (centromere protein E)
- CGN (cingulin)
- CHAF1B (chromatin assembly factor 1 subunit B)
- CLDN10 (claudin 10)
- CMPK1 (cytidine/uridine monophosphate kinase 1)
- CSK (C-terminal Src kinase)
- DCBLD1 (discoidin, CUB and LCCL domain containing 1)
- DEDD (death effector domain containing)
- DLG5 (discs large MAGUK scaffold protein 5)
- DLX2 (distal-less homeobox 2)
- DLX5 (distal-less homeobox 5)
- EBF3 (EBF transcription factor 3)
- EFHD1 (EF-hand domain family member D1)
- EVX1 (even-skipped homeobox 1)
- F3 (coagulation factor III, tissue factor)
- FABP5 (fatty acid binding protein 5)
- FABP5P3 (fatty acid binding protein 5 pseudogene 3)
- FZD1 (frizzled class receptor 1)
- GALNT13 (polypeptide N-acetylgalactosaminyltransferase 13)
- GEN1 (GEN1 structure-specific endonuclease)
- GNB4 (G protein subunit beta 4)
- GPX7 (glutathione peroxidase 7)
- GRHL3 (grainyhead like transcription factor 3)
- H2AX (H2A.X variant histone)
- HAND1 (heart and neural crest derivatives expressed 1)
- HAPLN1 (hyaluronan and proteoglycan link protein 1)
- HEG1 (heart development protein with EGF like domains 1)
- HMGA2 (high mobility group AT-hook 2)
- HMGN5 (high mobility group nucleosome binding domain 5)
- HNMT (histamine N-methyltransferase)
- HOXD1 (homeobox D1)
- ID2 (inhibitor of DNA binding 2)
- ID3 (inhibitor of DNA binding 3)
- IGSF8 (immunoglobulin superfamily member 8)
- ISL1 (ISL LIM homeobox 1)
- KDR (kinase insert domain receptor)
- KIF20A (kinesin family member 20A)
- LEF1 (lymphoid enhancer binding factor 1)
- LMNB2 (lamin B2)
- LRP4 (LDL receptor related protein 4)
- MCM9 (minichromosome maintenance 9 homologous recombination repair factor)
- MCOLN3 (mucolipin TRP cation channel 3)
- MSX1 (msh homeobox 1)
- MSX2 (msh homeobox 2)
- NDRG2 (NDRG family member 2)
- NIPA1 (NIPA magnesium transporter 1)
- NTS (neurotensin)
- PCED1B (PC-esterase domain containing 1B)
- PHLPP2 (PH domain and leucine rich repeat protein phosphatase 2)
- PLCB4 (phospholipase C beta 4)
- PLEKHG6 (pleckstrin homology and RhoGEF domain containing G6)
- PLSCR1 (phospholipid scramblase 1)
- POLE (DNA polymerase epsilon, catalytic subunit)
- PRKD1 (protein kinase D1)
- PRKD3 (protein kinase D3)
- PRSS12 (serine protease 12)
- PRTG (protogenin)
- RASSF9 (Ras association domain family member 9)
- RDX (radixin)
- RRAS2 (RAS related 2)
- RUNX3 (RUNX family transcription factor 3)
- SEL1L3 (SEL1L family member 3)
- SENP1 (SUMO specific peptidase 1)
- SEZ6L (seizure related 6 homolog like)
- SHMT1 (serine hydroxymethyltransferase 1)
- SLC16A12 (solute carrier family 16 member 12)
- SLC61A1 (solute carrier family 61 member 1)
- SMIM14 (small integral membrane protein 14)
- SP6 (Sp6 transcription factor)
- STEAP3 (STEAP3 metalloreductase)
- STIL (STIL centriolar assembly protein)
- TBX3 (T-box transcription factor 3)
- TCERG1L (transcription elongation regulator 1 like)
- TFAP2A (transcription factor AP-2 alpha)
- TIPIN (TIMELESS interacting protein)
- TMEM243 (transmembrane protein 243)
- TMEM39B (transmembrane protein 39B)
- TMEM54 (transmembrane protein 54)
- TOE1 (target of EGR1, exonuclease)
- TPD52 (tumor protein D52)
- TPST2 (tyrosylprotein sulfotransferase 2)
- TUBGCP3 (tubulin gamma complex component 3)
- UBE2C (ubiquitin conjugating enzyme E2 C)
- WLS (Wnt ligand secretion mediator)
- WNT5B (Wnt family member 5B)

Gene set: PMC7918644-LSA-2020-00974 TableS2.xlsx-1 SABd1 B D-GATA3 GATA3
Study: PMC7918644
